GO term: positive regulation of RNA polymerase II transcription preinitiation complex assembly
Species: Arabidopsis thaliana
Database: Gene Ontology annotations
Description: Any process that activates or increases the frequency, rate or extent of RNA polymerase II transcriptional preinitiation complex assembly.
Identifier: GO:0045899
Synonyms: positive regulation of RNA polymerase II transcriptional pre-initiation complex assembly; positive regulation of RNA polymerase II transcriptional pre-initiation complex biosynthesis; positive regulation of RNA polymerase II transcriptional preinitiation complex assembly; positive regulation of RNA polymerase II transcriptional preinitiation complex formation; up regulation of RNA polymerase II transcriptional preinitiation complex assembly; up-regulation of RNA polymerase II transcriptional preinitiation complex assembly
Parent terms: is a positive regulation of protein-containing complex assembly; is a regulation of RNA polymerase II transcription preinitiation complex assembly; is a positive regulation of transcription initiation by RNA polymerase II
Regulates: positively regulates RNA polymerase II preinitiation complex assembly
Aspect: biological process
Evidence codes: IBA biological aspect of ancestor

Genes annotated directly: involved in, IBA (7):
- KELP (transcriptional coactivator p15 (PC4) family protein (KELP))
- AT5G09240 (ssDNA-binding transcriptional regulator)
- KIWI (ssDNA-binding transcriptional regulator)
- AT1G45000 (AAA-type ATPase family protein)
- AT5G42060 (DEK, chromatin associated protein)
- RPT4A (regulatory particle triple-A ATPase 4A)
- AT1G64490 (DEK, chromatin associated protein)
